Transcription factor: DR1 (down-regulator of transcription 1)
Species: Homo sapiens
Database: ChEA3 tissue library, lung
Content: genes co-expressed with the factor in samples of this tissue

Co-expressed genes (300):
ZNF333, LRRC37A, KLLN, BCDIN3D, RP11-113I24.1, SCUBE1, EFR3B, DPP6, ZNF268, KCNJ3, SULT1A1, SLC30A7, DCUN1D3, TTC39C, HMGN1P14, RP5-994D16.11, MYOG, TRIM72, MTHFD2P1, GPATCH2, GRM3, GPR85, ACVR2A, RSRC1, PTGIR,
FGF8, CYCSP35, KIAA1210, FAM110B, TOX4, PGBD4, RP11-43P5.1, CNR2, TNFRSF13C, ZNF578, FGF18, FBXL17, ZNF652, PDGFA, RP11-93O17.2, ANKS1B, LLNLF-187D8.1, U2AF1L4, SYT14, ZNF100, PCDHB1, ERCC4, GPR35, FAM234B, BAG4,
PCNX2, PPM1N, FMR1, CELF4, ARID3A, SUZ12P1, ZSWIM1, RP11-354K4.1, SLC4A1, GPLD1, ZNF570, RP11-334E6.2, ENPP1, CNKSR2, AC073055.2, ZNF546, EMX2, RP11-473P24.2, CCNC, CPEB1, SLC60A2P1, SDC3, USF1, PDE11A, TIMM50,
DPF3, RNASEH2B, KLHL30, WNT3, RPGRIP1, SERAC1, SLC2A4, PAK3, CTD-2369P2.10, TIAL1, ACVR2B, PAX5, DAW1, PRCP, RHD, CHST5, PPARA, AC091493.1, ZNF280B, RAB30, CACNG2, AC000367.1, ZNF66, RP11-451G4.2, TRIM41,
TRIM59, NMD3, FADS3, ADNP, KXD1, SLC26A4, MARVELD3, MIA2, NR6A1, MOGAT3, BROX, NTNG1, AL513523.1, AL513523.2, RNF150, FAM76A, MDGA2, HAUS5, UBTFL9, PPIL6, PIGX, THRB, NKX3-1, SLC17A8, OSBPL6,
SENP2, AMER3, GRIN2A, RP11-503N18.5, ZNF70, SLC25A48, PRLHR, FBXO48, ANKRD13D, CDKL1, DCLRE1C, RPS3AP46, SPATA4, BAP1, AP1M1, NEUROD1, DENND4A, ADH6, BTBD9, CADPS, BPNT1, MEMO1, ZNF527, DNASE1, AHDC1,
WIPF3, ICA1L, TRIM45, ZNF778, ABC7-42418200C9.1, AC083899.1, CT55, KBTBD7, PCDHGA10, PLEKHA3, CACNA1A, RALYL, MIGA1, DAAM1, MIMS1, C10orf67, SHOX, RAB2B, NLGN3, NOX4, SPATA17, MON1B, ZNF483, CRPPA, ELAVL3,
SRGAP2B, GCNT4, CDKAL1, INTS6, KCNMB1, COL19A1, PCDH9, RAD52, SFI1, RAD51C, TWIST1, RP4-569D19.5, CCNDBP1, GCM1, TRIM38, USP49, TRPM4, LRRC4C, C16orf54, CAMK2B, GDPGP1, PCSK6, SEC63P2, MARVELD2, RSKR,
LYPD4, VAMP2, CTSLP2, RBM22P2, SLITRK1, GABBR2, PARD6B, H2BC26, ASAP1, ATP7A, KLF2P4, METTL16, GPALPP1, TIPE1, SSH1, ALG14, PCDHGB6, FAM184B, NHLRC2, COMMD4, RAD54L2, HNRNPA1P40, CELF5, COA6, TNRC6B,
PIAS2, ZNF414, KANK1, ZDHHC2, PLD5, C3orf70, ZNF320, METTL9, KIN, ZNF969P, SLC25A45, SLC35G3, CCR4, VDAC1P8, THAP5, ZNF284, ZNHIT1, OR5H1, TCEANC2, ZDHHC15, ZNF286B, ZNF26, TCEANC, ME2, OPRK1,
PRKN, CT47A12, RRN3P3, HSP90AB7P, SEPTIN14, ATP1B2, RP11-484L7.1, MYO9A, SENP5, NOG, SHROOM1, FGF12, LANCL3, ANKS4B, SLC3A1, ATP5F1A, LGI1, SLITRK5, MIR1915HG, NIFKP4, FEM1A, MYH7B, CEP41, KAT7, SPATA31D5P,
RBM23, SRSF6, OR4A4P, PDYN, GSTM3, RPS2P45, CD47, C1DP3, HINT3, ZNG1E, AC073072.6, MIXL1, STXBP4, NEK8, FAM124A, RND2, EBF1, ZBTB20, CICP11, MS4A2, ZNF557, ROR1, RBMXL3, LTB4R, NUGGC
